# PMC7136968-EMMM-12-e11466-s004.xlsx-GeneSets-CAF Up - Gastric CAF Vs Gastric Fb - GSE62740

Organism: Homo sapiens
Source: Enrichr library Rummagene signatures
Set type: gene sets mined from supplementary tables of open-access papers
Resource: https://rummagene.com/

Labelled up (397):
ABCB5 ACTL7B ADAM12 ADAM33 ADGRL3 ADM2 AFF3 AHNAK2 AJAP1 ALOX5AP ALPK3 ALX3 AMTN ANGPTL1 ANKRD40CL ANO5 ANXA13 ANXA8 ANXA8L1 AOC2 ASB5 ASB9 ASS1 ATP2A3 ATP4B
B3GNT4 B3GNT8 B4GALNT2 B4GALT6 BEAN1 BOLL BRWD1 C1QL2 CA6 CA9 CABCOCO1 CABS1 CACNA1E CADM1 CAPG CARF CCDC171 CCDC178 CCDC88B CCKBR CCL21 CCM2L CCN6 CD209 CD300LF
CD38 CD7 CD8B CD8B2 CDHR4 CDKL2 CDON CEBPE CELSR1 CEP85L CFH CFHR3 CFHR4 CHAC1 CHRDL1 CHRM2 CHRM3 CLDN7 CLVS2 CMKLR1 CMKLR2 CNGA4 CNIH3 COL10A1 COL6A3
COL8A2 CPNE9 CXCL14 CYP24A1 CYP4A11 CYP4A22 CYS1 DCDC2 DCHS1 DDX43 DEF6 DEFB105A DEFB105B DIO1 DLEC1 DMBX1 DMKN DNAJC5B DOC2A DPP6 DSG2 ECM2 EFCAB10 EIF1AX EIF1AY
ENPP7 EPB41L4A EPHA3 EPHB3 EPPK1 FAM3B FAM3D FBXW10 FBXW10B FGFR2 FLRT2 FNDC1 FOXA2 FOXA3 FOXQ1 FOXR1 FRAS1 FXYD2 GAPDHS GAS1 GDNF GJA10 GPC4 GPR153 GPR156
GPR87 GRID1 GRIK2 GRM7 GSDMA GUCY1A1 GUCY1B1 H2BC26 H6PD HAPLN1 HEMK1 HES2 HIPK4 HJV HOXA10 HOXA6 HOXA7 HOXA9 HOXC12 HOXC13 HOXD12 HSD17B1 HTR2B IDO1 IFI44L
IFIT1 IFIT1B IGF2 IGSF10 IGSF11 IL22RA1 IL36A INHBE IQCF5 IRX5 ITGB2 JAG2 KCND3 KCNH2 KCNH5 KCNN4 KCNT2 KCNV1 KDM5D KIAA1217 KIF6 KIF9 KLHL10 KLK1 KLK13
KRT8 KRTAP15-1 KRTAP26-1 KRTAP4-11 L3MBTL1 LAIR1 LAIR2 LAMC2 LAMP3 LAMP5 LDLRAD4 LMO1 LNX1 LPAR5 LRATD2 LRRC1 LRRC15 LRRC3 LRRC43 LRRC4C LRRC61 LRRC74B LRRIQ1 LRRK1 LRRN1
LRRTM2 LTC4S LVRN MAGEB1 MAGEB2 MAGEB4 MAP6 MAPK15 MAPT MARCO MBP MCF2L MCHR1 MECOM MEGF6 MEIOB MEP1B MFAP2 MGAT5B MS4A10 MS4A6A MS4A6E MX1 MX2 MYL10
MYO16 MYO18B MYO5C MYOZ1 NAALADL1 NEUROG1 NFATC1 NKX2-4 NLGN4X NLGN4Y NLRP12 NPTX2 NR5A2 NRP2 NTNG1 NTRK3 NYAP2 OAS3 ODF4 OPN5 OR4L1 OR52J3 OR5W2 OR8I2 P2RY12
P2RY14 PALM3 PCARE PCDH10 PCDH11X PCDH11Y PCDHGA8 PCYT1B PDE4D PDZD2 PGLYRP3 PHYHIPL PIK3CG PKD1L3 PKP1 PLA1A PLA2G10 PLA2G2A PLA2G7 PLEKHS1 PLET1 PLXDC2 PLXNA2 PLXNB3 PLXNC1
POM121L2 PPP1R14C PRDM6 PRSS35 PRX PTF1A PTGDS PTGFR RAB39B RAG2 RANBP17 RET RFLNA RGN RGS3 RGS8 RIPK3 RIPPLY3 RNF207 RNF213 ROR2 RPRM RUNX3 S100B SACK1C
SAMD15 SATB1 SC5D SCP2D1 SCRG1 SCTR SDR42E1 SDR9C7 SFMBT2 SFRP2 SGCD SH3BP2 SIDT1 SLC10A4 SLC22A16 SLC34A2 SLC46A2 SLC6A15 SLC6A9 SLC8A2 SLCO4A1 SLFN14 SMC1B SMPX SNCAIP
SOHLH1 SORL1 SPOCK3 SPRY3 SRARP ST6GALNAC3 ST6GALNAC5 STON1 STON1-GTF2A1L STRA6 SULF2 SULT1C3 SULT1C4 SUSD4 SYBU SYCE1 SYT9 TAS1R1 TDO2 TDRD9 TENM2 TENM3 TENM4 TFAP2A TFAP2C
THBS2 THEM5 TLR5 TLR7 TMCC2 TMEM132B TMEM144 TMEM154 TMEM169 TMEM26 TMEM37 TMEM72 TNFRSF25 TNFSF10 TNFSF8 TOX2 TP63 TRIM17 TRIM55 TRIM9 TSHZ2 TSPAN15 TSTD1 UBTFL1 UBTFL6
UBXN10 ULBP1 ULBP2 ULBP3 UNC13C UNC5B UNC93A USP9Y UTS2 UTY VLDLR VMO1 VSNL1 VWDE WNT1 XDH XIRP2 ZCWPW2 ZDHHC22 ZNF45 ZSCAN21 ZYG11A

Study: PMC7136968, GSE62740
